Organism: Homo sapiens
Source: Human Phenotype Ontology gene annotations

Genes with this phenotype in their diseases (142):
- AARS2 (alanyl-tRNA synthetase 2, mitochondrial): combined oxidative phosphorylation defect type 8 (OMIM:614096, 2/2)
- ACE (angiotensin I converting enzyme): renal tubular dysgenesis of genetic origin (OMIM:267430)
- ACTA1 (actin alpha 1, skeletal muscle): Severe congenital nemaline myopathy (ORPHA:171430, occasional)
- ADGRG6 (adhesion G protein-coupled receptor G6): lethal congenital contracture syndrome 9 (OMIM:616503, 1/4)
- AGT (angiotensinogen): renal tubular dysgenesis of genetic origin (OMIM:267430)
- AGTR1 (angiotensin II receptor type 1): renal tubular dysgenesis of genetic origin (OMIM:267430)
- ALDH1A2 (aldehyde dehydrogenase 1 family member A2): diaphragmatic hernia 4, with cardiovascular defects (OMIM:620025, 3/3)
- ALG3 (ALG3 alpha-1,3- mannosyltransferase): ALG3-CDG (ORPHA:79321, very rare)
- ALG9 (ALG9 alpha-1,2-mannosyltransferase): Gillessen-Kaesbach-Nishimura syndrome (OMIM:263210, 9/9); ALG9-CDG (ORPHA:79328, occasional)
- ASCC1 (activating signal cointegrator 1 complex subunit 1): spinal muscular atrophy with congenital bone fractures 2 (OMIM:616867, 2/2)
- ATP5F1A (ATP synthase F1 subunit alpha): mitochondrial complex V (ATP synthase) deficiency, nuclear type 4B (OMIM:615228, 2/2)
- B3GALT6 (beta-1,3-galactosyltransferase 6): B3GALT6-related spondylodysplastic Ehlers-Danlos syndrome (ORPHA:536467, occasional)
- BCOR (BCL6 corepressor): microphthalmia, syndromic 1 (OMIM:309800, occasional)
- BMPER (BMP binding endothelial regulator): diaphanospondylodysostosis (OMIM:608022)
- CC2D2A (coiled-coil and C2 domain containing 2A): Meckel syndrome 6 (OMIM:612284, 6/6)
- CDC45 (cell division cycle 45): Meier-Gorlin syndrome 7 (OMIM:617063, 1/15)
- CEP120 (centrosomal protein 120): short-rib thoracic dysplasia 13 with or without polydactyly (OMIM:616300)
- CEP55 (centrosomal protein 55): multinucleated neurons-anhydramnios-renal dysplasia-cerebellar hypoplasia-hydranencephaly syndrome (OMIM:236500, 11/11)
- CHRNA1 (cholinergic receptor nicotinic alpha 1 subunit): lethal multiple pterygium syndrome (OMIM:253290)
- CHRND (cholinergic receptor nicotinic delta subunit): lethal multiple pterygium syndrome (OMIM:253290)
- CHRNG (cholinergic receptor nicotinic gamma subunit): autosomal recessive multiple pterygium syndrome (OMIM:265000); Autosomal recessive multiple pterygium syndrome (ORPHA:2990, occasional); lethal multiple pterygium syndrome (OMIM:253290)
- COL2A1 (collagen type II alpha 1 chain): Torrance type platyspondylic dysplasia (OMIM:151210, 1/2); Platyspondylic dysplasia, Torrance type (ORPHA:85166, frequent); Achondrogenesis type 2 (ORPHA:93296, frequent)
- COQ7 (coenzyme Q7, hydroxylase): primary coenzyme Q10 deficiency 8 (OMIM:616733)
- CSPP1 (centrosome and spindle pole associated protein 1): Joubert syndrome 21 (OMIM:615636, 4/19)
- DHCR7 (7-dehydrocholesterol reductase): Smith-Lemli-Opitz syndrome (ORPHA:818, frequent); Smith-Lemli-Opitz syndrome (OMIM:270400)
- DLK1 (delta like non-canonical Notch ligand 1): Kagami-Ogata syndrome due to paternal uniparental disomy of chromosome 14 (ORPHA:96334, occasional)
- DOK7 (docking protein 7): Fetal akinesia deformation sequence (ORPHA:994, very frequent)
- DONSON (DNA replication fork stabilization factor DONSON): microcephaly-micromelia syndrome (OMIM:251230)
- DPAGT1 (dolichyl-phosphate N-acetylglucosaminephosphotransferase 1): DPAGT1-CDG (ORPHA:86309, occasional)
- DYNC2H1 (dynein cytoplasmic 2 heavy chain 1): Short rib-polydactyly syndrome, Verma-Naumoff type (ORPHA:93271, occasional)
- DYNC2I1 (dynein 2 intermediate chain 1): Short rib-polydactyly syndrome, Verma-Naumoff type (ORPHA:93271, occasional); short-rib thoracic dysplasia 8 with or without polydactyly (OMIM:615503)
- DYNC2I2 (dynein 2 intermediate chain 2): Short rib-polydactyly syndrome, Verma-Naumoff type (ORPHA:93271, occasional)
- DZIP1L (DAZ interacting zinc finger protein 1 like): Autosomal recessive polycystic kidney disease (ORPHA:731, frequent)
- ESAM (endothelial cell adhesion molecule): neurodevelopmental disorder with intracranial hemorrhage, seizures, and spasticity (OMIM:620371, 1/1)
- ETFA (electron transfer flavoprotein subunit alpha): multiple acyl-CoA dehydrogenase deficiency (OMIM:231680)
- ETFB (electron transfer flavoprotein subunit beta): multiple acyl-CoA dehydrogenase deficiency (OMIM:231680)
- ETFDH (electron transfer flavoprotein dehydrogenase): multiple acyl-CoA dehydrogenase deficiency (OMIM:231680)
- EXOC3L2 (exocyst complex component 3 like 2): brain malformation renal syndrome (OMIM:620943, 1/1)
- FAAP100 (FA core complex associated protein 100): Fanconi anemia complementation group X (OMIM:621258, 1/3)
- FAM20C (FAM20C golgi associated secretory pathway kinase): lethal osteosclerotic bone dysplasia (OMIM:259775, 4/7)
- FANCB (FA complementation group B): VACTERL with hydrocephalus (ORPHA:3412, occasional)
- FBXO22 (F-box protein 22): Tayoun-Maawali syndrome (OMIM:621184, 1/15)
- FGF20 (fibroblast growth factor 20): Renal agenesis, bilateral (ORPHA:1848, very frequent); renal hypodysplasia/aplasia 2 (OMIM:615721, 1/1)
- FGF4 (fibroblast growth factor 4): Short-Rib Thoracic Dysplasia 22 without Polydactyly (OMIM:621260, 2/2)
- FGFR3 (fibroblast growth factor receptor 3): thanatophoric dysplasia type 1 (OMIM:187600, 1/1); achondroplasia (OMIM:100800, 1/1)
- FLNA (filamin A): Otopalatodigital syndrome type 2 (ORPHA:90652, very frequent)
- FLNB (filamin B): Atelosteogenesis type I (ORPHA:1190, frequent)
- FLVCR1 (FLVCR choline and heme transporter 1): neurodevelopmental disorder with microcephaly, absent speech, and hypotonia (OMIM:621060, 1/1)
- FRAS1 (Fraser extracellular matrix complex subunit 1): Fraser syndrome (ORPHA:2052, occasional); Fraser syndrome 1 (OMIM:219000)
- FREM2 (FRAS1 related extracellular matrix 2): Fraser syndrome (ORPHA:2052, occasional)
- FUZ (fuzzy planar cell polarity protein): Caudal regression syndrome (ORPHA:3027, occasional)
- GATA6 (GATA binding protein 6): Congenital diaphragmatic hernia (ORPHA:2140, frequent)
- GBA1 (glucosylceramidase beta 1): Gaucher disease perinatal lethal (OMIM:608013, 1/1)
- GFRA1 (GDNF family receptor alpha 1): Renal agenesis, bilateral (ORPHA:1848, very frequent); renal hypodysplasia/aplasia 4 (OMIM:619887, 1/1)
- GLDN (gliomedin): Fetal akinesia deformation sequence (ORPHA:994, very frequent); lethal congenital contracture syndrome 11 (OMIM:617194, 5/6)
- GLE1 (GLE1 RNA export mediator): Lethal congenital contracture syndrome type 1 (ORPHA:1486, very frequent); lethal congenital contracture syndrome 1 (OMIM:253310)
- GREB1L (GREB1 like retinoic acid receptor coactivator): Renal agenesis, bilateral (ORPHA:1848, very frequent)
- GRIP1 (glutamate receptor interacting protein 1): Fraser syndrome (ORPHA:2052, occasional)
- HSPG2 (heparan sulfate proteoglycan 2): Dyssegmental dysplasia, Silverman-Handmaker type (ORPHA:1865, occasional); Silverman-Handmaker type dyssegmental dysplasia (OMIM:224410, 2/2)
- IFT80 (intraflagellar transport 80): Short rib-polydactyly syndrome, Verma-Naumoff type (ORPHA:93271, occasional)
- IFT81 (intraflagellar transport 81): short-rib thoracic dysplasia 19 with or without polydactyly (OMIM:617895)
- INTU (inturned planar cell polarity protein): short-rib thoracic dysplasia 20 with polydactyly (OMIM:617925)
- INVS (inversin): nephronophthisis 2 (OMIM:602088)
- ITGA8 (integrin subunit alpha 8): Renal agenesis, bilateral (ORPHA:1848, very frequent); renal hypodysplasia/aplasia 1 (OMIM:191830, 2/3)
- KAT6B (lysine acetyltransferase 6B): genitopatellar syndrome (OMIM:606170); Genitopatellar syndrome (ORPHA:85201, occasional)
- KIAA0586 (KIAA0586): short-rib thoracic dysplasia 14 with polydactyly (OMIM:616546)
- KIF21A (kinesin family member 21A): Fetal akinesia deformation sequence (ORPHA:994, very frequent)
- KLHL40 (kelch like family member 40): Severe congenital nemaline myopathy (ORPHA:171430, occasional)
- KLHL41 (kelch like family member 41): Severe congenital nemaline myopathy (ORPHA:171430, occasional)
- LBR (lamin B receptor): Greenberg dysplasia (OMIM:215140, 1/3)
- LGI4 (leucine rich repeat LGI family member 4): arthrogryposis multiplex congenita 1, neurogenic, with myelin defect (OMIM:617468, 3/9)
- LIFR (LIF receptor subunit alpha): Stüve-Wiedemann syndrome 1 (OMIM:601559)
- LMNA (lamin A/C): Restrictive dermopathy (ORPHA:1662, very frequent)
- LMOD3 (leiomodin 3): Severe congenital nemaline myopathy (ORPHA:171430, occasional)
- LONP1 (lon peptidase 1, mitochondrial): Congenital diaphragmatic hernia (ORPHA:2140, frequent)
- LTBP4 (latent transforming growth factor beta binding protein 4): cutis laxa with severe pulmonary, gastrointestinal and urinary anomalies (OMIM:613177, 1/4)
- MAGEL2 (MAGE family member L2): Fetal akinesia deformation sequence (ORPHA:994, very frequent)
- MCTP2 (multiple C2 and transmembrane domain containing 2): Distal deletion 15q syndrome (ORPHA:1596, frequent)
- MEG3 (maternally expressed 3): Kagami-Ogata syndrome due to paternal uniparental disomy of chromosome 14 (ORPHA:96334, occasional)
- MKKS (MKKS centrosomal shuttling protein): McKusick-Kaufman syndrome (OMIM:236700)
- MKS1 (MKS transition zone complex subunit 1): Meckel syndrome, type 1 (OMIM:249000)
- MUSK (muscle associated receptor tyrosine kinase): Fetal akinesia deformation sequence (ORPHA:994, very frequent); fetal akinesia deformation sequence 1 (OMIM:208150, 13/13)
- MYH11 (myosin heavy chain 11): megacystis-microcolon-intestinal hypoperistalsis syndrome 2 (OMIM:619351, 1/1)
- MYH3 (myosin heavy chain 3): Autosomal recessive multiple pterygium syndrome (ORPHA:2990, occasional)
- MYOD1 (myogenic differentiation 1): Fetal akinesia deformation sequence (ORPHA:994, very frequent)
- MYRF (myelin regulatory factor): cardiac-urogenital syndrome (OMIM:618280, 2/2)
- NAA10 (N-alpha-acetyltransferase 10, NatA catalytic subunit): Ogden syndrome (OMIM:300855, 1/8); microphthalmia, syndromic 1 (OMIM:309800, occasional)
- NDUFB10 (NADH:ubiquinone oxidoreductase subunit B10): mitochondrial complex 1 deficiency, nuclear type 35 (OMIM:619003, 1/1)
- NEB (nebulin): Severe congenital nemaline myopathy (ORPHA:171430, occasional)
- NEK1 (NIMA related kinase 1): short-rib thoracic dysplasia 6 with or without polydactyly (OMIM:263520)
- NEK8 (NIMA related kinase 8): renal-hepatic-pancreatic dysplasia 2 (OMIM:615415, 1/3); Renal-hepatic-pancreatic dysplasia (ORPHA:294415, occasional)
- NEK9 (NIMA related kinase 9): NEK9-related lethal skeletal dysplasia (OMIM:617022, 3/3)
- NPHP3 (nephrocystin 3): Renal-Hepatic-Pancreatic Dysplasia 1 (OMIM:208540); Renal-hepatic-pancreatic dysplasia (ORPHA:294415, occasional); NPHP3-related Meckel-like syndrome (ORPHA:3032, frequent)
- NSDHL (NAD(P) dependent 3-beta-hydroxysteroid dehydrogenase NSDHL): CHILD syndrome (ORPHA:139, occasional); CHILD syndrome (OMIM:308050, occasional)
- NUP88 (nucleoporin 88): Fetal akinesia deformation sequence (ORPHA:994, very frequent)
- PEX1 (peroxisomal biogenesis factor 1): peroxisome biogenesis disorder 1A (Zellweger) (OMIM:214100)
- PHGDH (phosphoglycerate dehydrogenase): Neu-Laxova syndrome 1 (OMIM:256520)
- PI4KA (phosphatidylinositol 4-kinase alpha): polymicrogyria, perisylvian, with cerebellar hypoplasia and arthrogryposis (OMIM:616531, 2/3); Gastrointestinal Defects and Immunodeficiency Syndrome 2 (OMIM:619708, 1/14)
- PIEZO2 (piezo type mechanosensitive ion channel component 2): Marden-Walker syndrome (OMIM:248700)
- PIGN (phosphatidylinositol glycan anchor biosynthesis class N): Fryns syndrome (ORPHA:2059, very frequent); multiple congenital anomalies-hypotonia-seizures syndrome 1 (OMIM:614080, occasional)
- PKHD1 (PKHD1 ciliary IPT domain containing fibrocystin/polyductin): polycystic kidney disease 4 (OMIM:263200); Autosomal recessive polycystic kidney disease (ORPHA:731, frequent)
- PLXND1 (plexin D1): Common arterial trunk (ORPHA:3384, occasional)
- PRRX1 (paired related homeobox 1): agnathia-otocephaly complex (OMIM:202650, 1/1)
- PTH1R (parathyroid hormone 1 receptor): Blomstrand lethal chondrodysplasia (ORPHA:50945, very frequent)
- RAPSN (receptor associated protein of the synapse): Fetal akinesia deformation sequence (ORPHA:994, very frequent)
- RARB (retinoic acid receptor beta): microphthalmia, syndromic 12 (OMIM:615524, 4/5)
- RBM10 (RNA binding motif protein 10): TARP syndrome (ORPHA:2886, very rare)
- REN (renin): renal tubular dysgenesis of genetic origin (OMIM:267430)
- RET (ret proto-oncogene): Renal agenesis, bilateral (ORPHA:1848, very frequent)
- RLIM (ring finger protein, LIM domain interacting): intellectual disability, X-linked 61 (OMIM:300978, very rare)
- RTL1 (retrotransposon Gag like 1): Kagami-Ogata syndrome due to paternal uniparental disomy of chromosome 14 (ORPHA:96334, occasional)
- RYR1 (ryanodine receptor 1): congenital multicore myopathy with external ophthalmoplegia (OMIM:255320)
- SCN4A (sodium voltage-gated channel alpha subunit 4): congenital myopathy 22B (OMIM:620369, 5/10)
- SETBP1 (SET binding protein 1): Schinzel-Giedion syndrome (ORPHA:798, occasional)
- SF3B2 (splicing factor 3b subunit 2): craniofacial microsomia 1 (OMIM:164210)
- SLC18A3 (solute carrier family 18 member A3): Fetal akinesia deformation sequence (ORPHA:994, very frequent)
- SLC25A24 (solute carrier family 25 member 24): Fontaine progeroid syndrome (OMIM:612289)
- SLC26A2 (solute carrier family 26 member 2): Atelosteogenesis type II (ORPHA:56304, frequent); atelosteogenesis type II (OMIM:256050)
- SLC31A1 (solute carrier family 31 member 1): neurodegeneration and seizures due to copper transport defect (OMIM:620306, 1/1)
- SMO (smoothened, frizzled class receptor): congenital hypothalamic hamartoma syndrome (OMIM:241800)
- SPECC1L (sperm antigen with calponin homology and coiled-coil domains 1 like): Teebi hypertelorism syndrome 1 (OMIM:145420, 1/2)
- SRSF1 (serine and arginine rich splicing factor 1): neurodevelopmental disorder with dysmorphic facies and behavioral abnormalities (OMIM:620489, 1/1)
- STRA6 (signaling receptor and transporter of retinol STRA6): microphthalmia, syndromic 9 (OMIM:601186); Matthew-Wood syndrome (ORPHA:2470, frequent)
- TAPT1 (transmembrane anterior posterior transformation 1): complex lethal osteochondrodysplasia (OMIM:616897)
- TCTN3 (tectonic family member 3): Orofaciodigital syndrome type 4 (ORPHA:2753, occasional)
- THOC2 (THO complex subunit 2): arthrogryposis multiplex congenita-7, X-linked (OMIM:301127, 1/1)
- TMEM94 (transmembrane protein 94): intellectual developmental disorder with cardiac defects and dysmorphic facies (OMIM:618316)
- TRIP11 (thyroid hormone receptor interactor 11): Odontochondrodysplasia 1 (OMIM:184260, 4/10); achondrogenesis type IA (OMIM:200600, 1/1)
- TRIP4 (thyroid hormone receptor interactor 4): spinal muscular atrophy with congenital bone fractures 1 (OMIM:616866, 2/4)
- TUBA1A (tubulin alpha 1a): Fetal akinesia deformation sequence (ORPHA:994, very frequent)
- TXNDC15 (thioredoxin domain containing 15): meckel syndrome 14 (OMIM:619879, 1/4)
- UGGT1 (UDP-glucose glycoprotein glucosyltransferase 1): Congenital disorder of glycosylation, type IICC (OMIM:621381, 1/1)
- VANGL1 (VANGL planar cell polarity protein 1): Caudal regression syndrome (ORPHA:3027, occasional)
- WDR35 (WD repeat domain 35): Short rib-polydactyly syndrome, Verma-Naumoff type (ORPHA:93271, occasional); short-rib thoracic dysplasia 7 with or without polydactyly (OMIM:614091)
- WNT3 (Wnt family member 3): tetraamelia syndrome 1 (OMIM:273395)
- WNT4 (Wnt family member 4): SERKAL syndrome (OMIM:611812, 3/3); SERKAL syndrome (ORPHA:139466, obligate)
- WNT7B (Wnt family member 7B): Matthew-Wood syndrome (ORPHA:2470, frequent)
- WNT9B (Wnt family member 9B): Renal agenesis, bilateral (ORPHA:1848, very frequent)
- WT1 (WT1 transcription factor): Meacham Winn Culler Syndrome (OMIM:608978, 10/13)
- ZFPM2 (zinc finger protein, FOG family member 2): diaphragmatic hernia 3 (OMIM:610187, 2/2); Congenital diaphragmatic hernia (ORPHA:2140, frequent)
- ZIC3 (Zic family zinc finger 3): VACTERL association, X-linked, with or without hydrocephalus (OMIM:314390, 1/1)
- ZMPSTE24 (zinc metallopeptidase STE24): Restrictive dermopathy (ORPHA:1662, very frequent); restrictive dermopathy 1 (OMIM:275210)

Genes in whose patients this phenotype was looked for and not seen (2):
- CTNNA2 (catenin alpha 2): cortical dysplasia, complex, with other brain malformations 9 (OMIM:618174, 0/7)
- MYOD1 : myopathy, congenital, with diaphragmatic defects, respiratory insufficiency, and dysmorphic facies (OMIM:618975, 0/1)

Phenotype: Pulmonary hypoplasia
Identifier: HP:0002089
Synonyms: Hypoplastic lung; Hypoplastic lungs; Lung hypoplasia; Poorly developed lungs; Small lung; Underdeveloped lung
Parent terms: is a Aplasia/Hypoplasia of the lungs
